# Leber hereditary optic neuropathy

Organism: Homo sapiens
Source: DISEASES (Jensen lab), knowledge channel; confidence from 1 to 5

A maternally linked genetic disorder that presents in mid-life as acute or subacute central vision loss leading to central scotoma and blindness. The disease has been associated with missense mutations in the mtDNA, in genes for Complex I, III, and IV polypeptides, that can act autonomously or in association with each other to cause the disease. (from Online Mendelian Inheritance in Man, http://www.ncbi.nlm.nih.gov/Omim/, MIM#535000 (April 17, 2001))

Genes annotated directly: confidence 4, UniProtKB-KW (9):
- MT-CO1 (mitochondrially encoded cytochrome c oxidase I)
- DNAJC30 (DnaJ heat shock protein family (Hsp40) member C30)
- MT-ND2 (mitochondrially encoded NADH dehydrogenase 2)
- MT-CO3 (mitochondrially encoded cytochrome c oxidase III)
- MT-CYB (mitochondrially encoded cytochrome b)
- MT-ATP6 (mitochondrially encoded ATP synthase 6)
- NDUFS2 (NADH:ubiquinone oxidoreductase core subunit S2)
- MT-ND5 (mitochondrially encoded NADH dehydrogenase 5)
- PRICKLE3 (prickle planar cell polarity protein 3)

Genes annotated directly: confidence 5, MedlinePlus | confidence 4, UniProtKB-KW (4):
- MT-ND1 (mitochondrially encoded NADH dehydrogenase 1)
- MT-ND4L (mitochondrially encoded NADH 4L dehydrogenase)
- MT-ND6 (mitochondrially encoded NADH dehydrogenase 6)
- MT-ND4 (mitochondrially encoded NADH dehydrogenase 4)

Identifier: DOID:705
Synonyms: hereditary optic neuroretinopathy; Leber's Hereditary Optic Atrophy; Leber's Hereditary Optic Neuropathy; Leber's optic atrophy; Leber's optic neuropathy; Leber hereditary optic atrophy
Parent terms: is a mitochondrial metabolism disease; is a Hereditary Optic Atrophies
